Organism: Dictyostelium discoideum
Source: Gene Ontology annotations
Aspect: molecular function
Evidence codes: IBA biological aspect of ancestor

Genes annotated directly (2):
- DDB_G0273237 (esterase/lipase/thioesterase domain-containing protein): contributes to, IBA
- DDB_G0273673 (esterase/lipase/thioesterase domain-containing protein): contributes to, IBA

GO term: siRNA binding
Binding to a small interfering RNA, a 21-23 nucleotide RNA that is processed from double stranded RNA (dsRNA) by an RNAse enzyme.
Identifier: GO:0035197
Synonyms: small interfering RNA binding
Parent terms: is a regulatory RNA binding
